Gene list: PE(20:5(5Z,8Z,11Z,14Z,17Z)/18:4(6Z,9Z,12Z,15Z))
Species: Homo sapiens
Database: Harmonizome dataset HMDB Metabolites of Enzymes
Link: http://www.hmdb.ca/metabolites/HMDB09459
Set type: metabolite
Association: protein-metabolite associations by manual literature curation
Measurement: association by literature curation

Genes (42):
ABHD4 ATP10A ATP10B ATP10D ATP11A ATP11B ATP11C ATP8A1 ATP8A2 ATP8B1 ATP8B2 ATP8B3 ATP8B4 ATP9A CEPT1 NAPEPLD PEBP1 PEBP4 PEMT PISD PLA2G10 PLA2G12B PLA2G1B PLA2G2D PLA2G2E
PLA2G2F PLA2G3 PLA2G4A PLA2G4B PLA2G5 PLA2G6 PLD1 PLD2 PLD3 PLD4 PLSCR1 PLSCR2 PLSCR3 PLSCR4 PLSCR5 PLTP SELENOI
